Organism: Mus musculus
Source: miEAA, miRWalk GO mature

microRNAs (30):
- mmu-miR-9-5p
- mmu-miR-7b-5p
- mmu-miR-149-5p
- mmu-miR-340-5p
- mmu-miR-140-5p
- mmu-miR-24-3p
- mmu-miR-19b-3p
- mmu-miR-27a-3p
- mmu-miR-378a-3p
- mmu-miR-26a-5p
- mmu-miR-223-3p
- mmu-let-7b-5p
- mmu-miR-297a-5p
- mmu-miR-30e-5p
- mmu-miR-136-5p
- mmu-miR-190a-5p
- mmu-miR-324-3p
- mmu-miR-301b-3p
- mmu-miR-34b-5p
- mmu-miR-181a-5p
- mmu-miR-541-5p
- mmu-miR-425-5p
- mmu-miR-122-5p
- mmu-miR-124-3p
- mmu-miR-15a-5p
- mmu-miR-362-5p
- mmu-miR-758-3p
- mmu-miR-142a-3p
- mmu-miR-574-5p
- mmu-miR-206-3p

microRNA set: GO0016829 lyase activity
